PMC1479345__F5
Homo sapiens, Harmonizome dataset PFOCR Pathway Figure Associations 2023

How dietary arachidonic- and docosahexaenoic- acid rich oils differentially affect the murine hepatic transcriptome. (Pathway Figure Optical Character Recognition, )

Study: PMC1479345
Link: https://pfocr.wikipathways.org/figures/PMC1479345__F5.html
Set type: pathway

Genes (9):
DCT, DVL2, OAT, PLK1, SF3A1, SF3A2, TCF7, TFE3, TUBB3
